Set: Biliary tract cancer
Species: Homo sapiens
Database: Enrichr library Jensen DISEASES
Set type: genes associated with a disease
Resource: http://diseases.jensenlab.org/

Genes (14):
- SMAD4 (SMAD family member 4)
- EGFR (epidermal growth factor receptor)
- KRAS (KRas proto-oncogene, GTPase)
- GNAS (GNAS complex locus)
- KIAA0825 (KIAA0825)
- CDKN2A (cyclin dependent kinase inhibitor 2A)
- IDH1 (isocitrate dehydrogenase (NADP(+)) 1)
- BRAF (B-Raf proto-oncogene, serine/threonine kinase)
- IDH2 (isocitrate dehydrogenase (NADP(+)) 2)
- CAAP1 (caspase activity and apoptosis inhibitor 1)
- CTNNB1 (catenin beta 1)
- CNTN4 (contactin 4)
- AXIN1 (axin 1)
- TP53 (tumor protein p53)
